GO term: megakaryocyte development
Species: Rattus norvegicus
Database: Gene Ontology annotations
Description: The process whose specific outcome is the progression of a megakaryocyte cell over time, from its formation to the mature structure. Megakaryocyte development does not include the steps involved in committing a cell to a megakaryocyte fate. A megakaryocyte is a giant cell 50 to 100 micron in diameter, with a greatly lobulated nucleus, found in the bone marrow.
Identifier: GO:0035855
Synonyms: megakaryocyte cell development
Parent terms: is a myeloid cell development; part of megakaryocyte differentiation
Aspect: biological process
Evidence codes: IBA biological aspect of ancestor; IEA electronic annotation; ISO sequence orthology; ISS sequence or structural similarity

Genes annotated directly (4):
- Med1 (mediator complex subunit 1): involved in, ISS; IEA; ISO
- Pip4k2a (phosphatidylinositol-5-phosphate 4-kinase type 2 alpha): involved in, IEA; ISO
- Thpol1 (thrombopoietin like 1): involved in, IEA; ISO
- Mpig6b (megakaryocyte and platelet inhibitory receptor G6b): acts upstream of or within, ISO | involved in, ISS; IBA

Genes annotated directly: acts upstream of or within, ISO (12):
- Srf (serum response factor)
- Zfpm1 (zinc finger protein, multitype 1)
- Zfp385a (zinc finger protein 385A)
- Nbeal2 (neurobeachin-like 2)
- Ptpn6 (protein tyrosine phosphatase, non-receptor type 6)
- Fli1 (Fli-1 proto-oncogene, ETS transcription factor)
- Meis1 (Meis homeobox 1)
- Tal1 (TAL bHLH transcription factor 1, erythroid differentiation factor)
- Ptpn11 (protein tyrosine phosphatase, non-receptor type 11)
- Abi1 (abl-interactor 1)
- Wasf2 (WASP family member 2)
- Ep300 (EP300 lysine acetyltransferase)

Genes annotated directly: involved in, ISO (7):
- Vps33b (VPS33B, late endosome and lysosome associated)
- Kit (KIT proto-oncogene receptor tyrosine kinase)
- Sh2b3 (SH2B adaptor protein 3)
- Gp1ba (glycoprotein Ib platelet subunit alpha)
- Gp9 (glycoprotein IX (platelet))
- Gp5 (glycoprotein V (platelet))
- Gp1bb (glycoprotein Ib platelet subunit beta)

Shown not to apply (1):
- Tesc (tescalcin): involved in, ISO
